Organism: Caenorhabditis elegans
Source: WormBase anatomy annotations

Genes expressed here (1):
- lon-3 (Cuticle collagen lon-3): WBPaper00005272

Structure: H2R.pppp
Postembryonic seam hypodermal cells, make alae; of pedigree H2R.pppp
Identifier: WBbt:0004770
Parent terms: is a se seam cell
